PMC5109294-celldisc201641-s6.xls-Up 1 5P 0 05-ID
Homo sapiens, Enrichr library Rummagene signatures

Study: PMC5109294
Set type: gene sets mined from supplementary tables of open-access papers
Resource: https://rummagene.com/

Labelled up (359):
ACD, ACR, ACSL5, ACSM3, ADAM12, ADGRL3, ADORA1, ANLN, APOBEC3B, APOBEC3D, APOBEC3F, APOBEC3G, APOBEC3H, ARHGAP11A, ARMCX4, ASF1B, ASPH, ASPM, ATAD5, ATP10B, AURKA, AURKB, BARX2, BCL2L12, BIRC5,
BLM, BRCA1, BUB1, BUB1B, CA8, CADPS2, CAMK2N1, CAMKK1, CARMIL2, CARTPT, CCDC170, CCDC85A, CCNA2, CCNB1, CCNB2, CCND2, CD36, CDC20, CDC25B, CDC25C, CDC45, CDC6, CDCA3, CDCA4, CDCA5,
CDCA7, CDCA8, CDK1, CDKN3, CENPA, CENPE, CENPF, CENPH, CENPI, CENPK, CENPM, CENPP, CENPU, CEP55, CERCAM, CFAP43, CIP2A, CIT, CKAP2L, CKMT1A, CKMT1B, CKS1B, CKS2, CLSPN, CNTNAP2,
COL17A1, CPA6, CTSL, CTSV, CTTNBP2, CXCR4, DBF4, DDIAS, DDR2, DENND5A, DEPDC1, DEPDC1B, DEPTOR, DHRS2, DIAPH3, DLGAP5, DNAAF11, DNAH5, DNASE1L3, DOK1, DRC10, DTL, DTX4, DYNC2I2, E2F7,
E2F8, ECT2, EFHC2, EFNA2, EHF, EIF1B, ERCC6L, ESCO2, ESPL1, EXO1, FA2H, FAM13A, FAM81A, FANCD2, FANCI, FEN1, FHOD3, FKBP1A, FKBP1C, FOLR1, FOSL2, FOXF2, FOXM1, FXYD6, FXYD6P3,
GAL, GAS2L3, GINS1, GINS2, GINS3, GINS4, GPSM2, GRHL1, GTSE1, H1-10, H1-4, H1-5, H2AC20, H2AC21, H2AC4, H2AC7, H2AC8, H2AX, H2BC13, H3C13, H3C14, H3C15, H4C1, H4C11, H4C12,
H4C13, H4C14, H4C15, H4C16, H4C2, H4C3, H4C4, H4C5, H4C6, H4C8, H4C9, HASPIN, HAUS4, HJURP, HK2, HLX, HMGB2, HMMR, HOXD13, HPSE, IGF1R, IGFBP5, IL27RA, IQGAP3, KALRN,
KCNJ12, KCNJ18, KIF11, KIF14, KIF15, KIF18B, KIF20A, KIF20B, KIF23, KIF24, KIF2C, KIF4A, KIF4B, KIFC1, KNL1, KRT75, LAMP3, LBR, LFNG, LINGO1, LMNB1, LMO2, LMO4, LOXL3, LRRC8C,
MAD2L1, MCM10, MCM4, MCM5, MCM7, MELK, MEST, MFSD2A, MKI67, MND1, MNS1, MTARC1, MTFR2, MYBL1, MYBL2, MYLK, NAGS, NANOG, NANOGP1, NANOGP8, NAV2, NCAPG, NCAPH, NDC80, NEDD9,
NEIL3, NEK2, NEURL1B, NKAIN3, NMU, NR2F1, NT5DC2, NT5DC3, NTRK2, NUDT1, NUDT4, NUF2, NUSAP1, NXT1, OAF, ORC1, PAPPA, PAX1, PBK, PCLAF, PDE7B, PGR, PHLDA1, PIMREG, PITPNM3,
PLEKHH2, PLK1, PLK4, PPP1R14B, PRC1, PREX2, PRIM1, PRIM2, PRR11, PRSS1, PRSS2, PRSS3, PRSS3P2, PTTG1, PTTG2, PTTG3P, RACGAP1, RAD51AP1, RAPGEF4, RASL11B, RCCD1, RDX, RFC3, RMI2, RNASE1,
RNASEH2A, RNASEH2B, RNF43, RRM2, RTKN2, RUMY1, RUMY2, RUMY3, RUMY4, S1PR3, SACK1D, SCNN1B, SCNN1G, SCUBE2, SFRP1, SGO1, SGO2, SGPP2, SHC3, SHCBP1, SKA3, SLC5A1, SLPI, SMC4, SNPH,
SNTB1, SOX7, SOX8, SPAG5, SPARCL1, SPDL1, ST6GALNAC4, STAB2, STIL, STING1, STMN1, SYT13, TACC3, TBC1D31, TCP11L1, TCTN2, TEX9, TFF1, TIAM1, TICRR, TIMP3, TK1, TMC5, TMEM37, TMEM74B,
TMPO, TNFAIP2, TNS3, TOP2A, TOX3, TPX2, TRAK2, TRIM47, TRIP13, TROAP, TTK, UAP1, UBE2C, UBE2S, UBE2T, UGT2B10, UGT2B11, UGT2B15, UGT2B17, UGT2B28, UGT2B4, UGT2B7, UHRF1, UNC5B, UTS2,
VAV3, VGLL4, WDR76, WNT10A, WNT5A, ZNF354C, ZNF367, ZWILCH, ZWINT
